synaptic transmission, GABAergic (GO:0051932)
Caenorhabditis elegans, WormEnrichr library GO Biological Process GeneRIF Predicted zscore

Set type: genes predicted for the term from their co-expression with genes already linked to it

Genes (200):
abts-3 acy-2 aex-3 amt-3 apt-9 arcp-1 bug-1 C03H5.6 C26D10.6 C29H12.6 cab-1 cah-2 cal-4 camt-1 ccb-1 cdka-1 cest-19 cha-1 cho-1 ckr-2 clh-2 clip-1 cmk-1 cpna-5 daf-37
dgk-1 dgk-5 DH11.5 dmsr-1 dmsr-8 dop-1 dop-2 dop-5 dyn-1 eat-4 egl-10 egl-19 egl-2 egl-21 egl-47 egl-8 exp-2 F10E7.9 F19C6.3 F20D6.8 F21D12.3 F28E10.1 F32B5.7 F54C9.7 F54G2.1
flp-1 flp-9 fmil-1 frm-3 frm-8 frpr-9 gar-2 gbb-1 gbb-2 glb-24 glb-25 glc-3 glr-1 glr-5 gnrr-4 gpa-7 gpcp-1 H01G02.3 H10E21.5 H11E01.3 ida-1 ilcr-1 inx-1 irk-1 jip-1
jnk-1 K02F2.5 K05F1.6 K09E4.4 kcc-2 kcnl-1 kcnl-2 kcnl-3 kin-1 kin-2 kin-29 klp-4 kvs-3 lec-3 lev-10 lgc-38 lgc-39 lgc-41 lgc-56 lgc-57 lgc-58 lim-9 lite-1 lron-14 lron-5
madd-4 marc-5 mec-1 mfsd-6 mgl-3 mpz-1 nca-2 ncx-4 nep-11 nep-21 nep-26 nlp-13 nlp-14 nlp-18 nlp-8 npr-16 npr-18 npr-2 npr-29 npr-3 npr-7 nrsn-1 nrx-1 nssp-70 pde-1
pde-3 pde-4 pdf-1 pdfr-1 pghm-1 pitp-1 plc-1 pll-1 prhg-1 ptl-1 qui-1 rab-3 rbf-1 rgs-6 rhgf-1 rimb-1 rpy-1 sad-1 sbt-1 scd-2 seb-3 shk-1 shl-1 shw-1 sipa-1
slo-1 slo-2 snn-1 snt-3 snt-4 sol-1 srsy-2 ssr-2 sto-2 sue-1 syd-1 T12A7.2 T28D6.4 T28D6.5 tag-180 tax-6 tbc-16 tom-1 tpa-1 trk-1 twk-17 twk-43 tyra-3 unc-1 unc-10
unc-103 unc-104 unc-13 unc-14 unc-16 unc-18 unc-2 unc-25 unc-36 unc-41 unc-43 unc-58 unc-7 unc-73 unc-77 unc-79 unc-80 unc-9 VM106R.1 W05F2.7 W05H12.1 Y54G2A.26 Y73F8A.5 ZC581.9 ZK265.7
